GO term: protein tyrosine kinase activator activity
Species: Bos taurus
Database: Gene Ontology annotations
Description: Increases the activity of a protein tyrosine kinase, an enzyme which phosphorylates a tyrosyl phenolic group on a protein.
Identifier: GO:0030296
Parent terms: is a protein kinase activator activity
Child terms with annotated genes: transmembrane receptor protein tyrosine kinase activator activity (7); receptor signaling protein tyrosine kinase activator activity (4)
Aspect: molecular function
Evidence codes: IBA biological aspect of ancestor; IEA electronic annotation; ISS sequence or structural similarity

Genes annotated directly (2):
- AFAP1L2 (actin filament associated protein 1 like 2): enables, IBA
- GHRL (ghrelin and obestatin prepropeptide): enables, ISS

Genes annotated directly: enables, IEA (7):
PRKCD GRM5 EGFR ABI1 PAK2 HTR2A ERCC6

Further genes annotated to more specific terms (11):
- ANGPT4 (angiopoietin 4)
- ALK (ALK receptor tyrosine kinase)
- BTC (betacellulin)
- HBEGF (heparin binding EGF like growth factor)
- GREM1 (gremlin 1, DAN family BMP antagonist)
- CCL5 (C-C motif chemokine ligand 5)
- ALKAL2 (ALK and LTK ligand 2)
- EREG (epiregulin)
- ALKAL1 (ALK and LTK ligand 1)
- AREG (amphiregulin)
- DGKQ (diacylglycerol kinase theta)
